Organism: Homo sapiens
Source: miEAA, miRTarBase mature

microRNAs (3):
- hsa-miR-124-3p
- hsa-miR-128-3p
- hsa-miR-335-5p

microRNA set: ACSL5
